Phenotype: decreased size of the duct
Species: Xenopus tropicalis
Database: Xenbase phenotype annotations
Description: An abnormal reduction in the size of the duct.
Identifier: XPO:0128206
Synonyms: abnormally small duct

Genes whose perturbation gives this phenotype (1):
- zmym2 (zinc finger MYM-type containing 2): morpholino injection PMID:32891193
